Organism: Sus scrofa
Source: Gene Ontology annotations
Aspect: molecular function
Further genes annotated only to more specific terms: 1653
Evidence codes: IEA electronic annotation

Genes annotated directly (3):
- PCK2 (phosphoenolpyruvate carboxykinase 2, mitochondrial): enables, IEA
- PCK1 (phosphoenolpyruvate carboxykinase 1): enables, IEA
- RRM1 (ribonucleotide reductase catalytic subunit M1): enables, IEA

GO term: purine nucleotide binding
Binding to a purine nucleotide, a compound consisting of a purine nucleoside esterified with (ortho)phosphate.
Identifier: GO:0017076
Parent terms: is a nucleotide binding
Child terms with annotated genes: guanyl nucleotide binding (343); adenyl nucleotide binding (1327); purine deoxyribonucleotide binding (2); purine ribonucleotide binding (1571)
